microRNA set: regulation of type B pancreatic cell proliferation
Species: Mus musculus
Database: miEAA, miRPathDB GO Biological process mature

microRNAs (1):
- mmu-miR-27a-5p
